cell wall
Homo sapiens, Harmonizome dataset COMPARTMENTS Text-mining Protein Localization Evidence Scores

The rigid or semi-rigid envelope lying outside the cell membrane of plant, fungal, most prokaryotic cells and some protozoan parasites, maintaining their shape and protecting them from osmotic lysis. In plants it is made of cellulose and, often, lignin; in fungi it is composed largely of polysaccharides; in bacteria it is composed of peptidoglycan; in protozoan parasites such as Giardia species, it's made of carbohydrates and proteins. (Gene Ontology, GO_0005618)

Set type: cellular component
Association: protein-cellular component associations from automated text-mining of biomedical literature
Measurement: association by text-mining

Genes (732):
LYZ, TLR2, SPG7, AGPS, MANBA, PGLYRP1, TLR4, PGLYRP2, NOD2, TNF, CAT, MGAT4C, CLEC7A, ARAF, LSM4, IL1B, MGAM, UGDH, MYD88, NOD1, CD79A, CDAN1, LAP3, GALE, ALB,
IL31RA, GALP, GUSB, GLB1, PGLYRP4, PGLYRP3, MPI, MN1, UCHL3, GLA, CHIA, PIR, SOD2, HSPD1, ADSL, CD4, IL6, TLR1, GAPDH, LY96, CAMP, USP9X, CSN1S1, MIOX, TLR6,
FN1, DECR1, GCNT4, CLEC4E, DAZAP2, MEOX2, ALAD, IL10, DENND2B, MFAP2, ATN1, CXCL8, GCNT1, YME1L1, UGP2, GCNT2, MYB, ACP3, COMT, HTRA1, MAP2K1, ESX1, DEFB4A, RNASE7, LBP,
DNAH8, RPL39P5, FTL, CLEC6A, CHIT1, FTH1, IL1A, NDUFAB1, TREH, MRC1, SGTB, IGHV3-30, ENGASE, IL2, TMEM259, CARD9, OXSM, CASD1, PLB1, ALG11, DMBT1, PAOX, ALPP, ALPL, SKAP2,
CBS, ALPG, DYNLRB1, CDIPT, UXS1, EPGN, SUMF2, CLEC3A, CA8, CSF2, MBL2, DEFB103A, SERPINA4, CLEC2B, CLEC10A, CD1C, CCL2, ELF3, LTF, SHKBP1, ITGAM, C5AR1, DEFB1, PIGN, HK1,
ITLN1, DEFB103B, TSPO, JMJD6, MSMO1, RAB3IL1, OGA, SLC35D2, KLK15, TGM1, SLK, IL4, CD1B, SRPX2, CD1D, DPM1, PTAFR, SYK, PIM2, GRPEL1, POLR2D, IFNA16, CWH43, PTGDR, CES1P1,
IL17A, HMGA2, CSN2, ALG1, DLL1, CCL3, KIR2DL3, PRODH, PLG, ATP2C1, CYP51A1, DTX4, FXYD1, RNASE2CP, SLC5A7, PPAN, BRIX1, LOX, CXCL1, NAT1, FBXO3, CLPP, TLR9, IGHV3-9, KIR2DL1,
CD86, CPED1, CRP, DLK1, YJU2B, LGALS7, PGK1, HSPA4, ICAM1, INA, CABYR, CD248, GDF15, BOLL, MPO, SEPTIN5, MANEAL, RNASEH2A, CTDSP2, VPS11, CTSC, MPIG6B, LRBA, ZNF92, G6PD,
GLDN, ISYNA1, DDO, PTGS2, BTNL2, EXO1, DEFA1B, MOGS, CXCL2, ST18, SEBOX, RGL4, EPHA6, AGL, DEFA1, SCRN3, GZMH, RIPK2, CLDN2, SHC2, GLUL, ASB14, NELFCD, PIGG, TFDP3,
ACTA1, TRBV5-4, MSRA, AMY1A, AMY1C, AMY1B, CALM3, CALM1, CALM2, ERF, LGALS3, ACO1, APEH, CD209, GRPEL2, FCGBP, WFDC13, CXCL10, TYR, ALLC, GSTA4, CLPX, IL12B, LACTB, PGLS,
NOS2, ANKRD54, PROS1, MTR, ADH5, GSTA3, GSTA2, CD80, PGBD1, TLR5, SDHD, IRAK1, MLST8, GSTA1, FCN2, MED28, ORM2, ENO1, SERPINB8, PITX1, TECR, MPL, ABHD14A, GAPDHS, SEPTIN7,
STK38, DAO, PRF1, GYS2, TPI1, GALT, CD40, MDH1, GSR, AOC3, PDPR, CALR, MUC5B, SELL, PIGC, MASP2, RDH11, KDELR1, LPAL2, NFKBIA, OMD, PI3, PHOSPHO2, FRMD6, PLPPR5,
GPR162, IL4I1, UAP1, MDH2, GCN1, SERPINH1, TXN, ACD, MAN1B1, CR1, PCK2, GNB1L, PLS1, CROCC, LEMD3, ATP12A, FMN1, ATP4A, BIN3, FSCB, CLPB, PGAM1, IFI44, TLR10, GPI,
SZRD1, DPAGT1, VAX1, PTPN13, PPBPP1, CCNI, SPAG1, DAND5, GP5, NAA20, TGFB1, IRAK2, METTL3, NOBOX, NDUFA5, EXT1, GBA1, HSP90AA1, NONO, BSG, TALDO1, NME1-NME2, DYNLT1, C3, CELSR3,
MMP9, SLC75A1, CRH, IFNG, JUN, ENTPD2, HLA-DRB5, APCS, PLP1, DCD, PGM2, SRM, MGA, TGDS, CARD17P, ATP6V0A4, FCN3, SHMT1, GANC, TKT, GGT1, PDC, GYG1, PPME1, KHDRBS3,
AFF3, PTS, HGS, SOCS3, KLHL27, CFP, CD14, IFNA1, PTMS, CNOT6, HAL, PCK1, CDR1, MLLT1, RORA, ART5, SFTPA1, NACAD, GBA1LP, TUBA1C, IFT122, AMY2A, GALM, CNR1, BPI,
CYCS, ADGRL4, LEAP2, TOX2, PGM3, GALK1, NME2, CWC15, SLC25A18, DERA, TTK, TREM1, CNOT8, SCP2, GYS1, ZNF2, ASNS, ATAD3C, ASPA, ST7, SPTSSB, F12, ZBTB48, NAGK, PLA2G1B,
SLPI, FCGR1A, PKM, PNPT1, CTSA, TF, ABCG4, ESCO2, ZKSCAN5, HPR, IDH2, HMGA1, IGHV3-21, PPP6R2, POLI, CCR1, PCSK6, CABIN1, GPANK1, PASK, RNASE1, MNS1, CXCL5, MAPK14, CCL20,
HRK, ACSL1, SERPINF2, GABARAP, CHIC2, CD83, RPE, ZFP62, ADRA1D, RTCA, DPEP1, ADD1, LIN7A, INS, NBPF10, LTA, KCNH8, MECOM, ARHGAP1, STRN, F2, STK39, UNK, NOTO, NLRP7,
STPG1, PDXK, SLC10A3, JRK, HDAC10, KRT24, GULP1, KLF10, CELA3A, ACADS, TNFRSF1A, HP, GNLY, SIGLEC10, SLC7A5P2, SERPINB6, EPS8L1, ASB1, MATN3, HSD17B12, MFRP, PPIG, TMBIM6, CD19, FOS,
MRPL58, TFPI, PHKB, RAC2, ACKR5, ODC1, RUNX3, TLR3, SSNA1, UBAC1, LIAS, STRADB, NMT2, PPCS, AARS1, EVC, CD6, PKLR, GARS1, CRTAC1, PRR13, PPP3R1, ARPP21, TBCD, PIGM,
CD276, F3, CELA1, CAD, IRX5, EFNA5, XYLB, CYTH1, PHGDH, TPRG1L, CSHL1, PPA1, NSL1, GH2, KLK11, NAALADL1, KNG1, CCNC, HMGCR, SFTPB, MAN2C1, LIF, PEF1, NT5C, TCF20,
CFHR1, SFMBT1, IL21R, HEXD, DNTT, RFK, CUTA, EEF1A1, RNH1, HSPG2, PDSS1, GPX1, LRG1, OR6B2, MYBL1, ARL14, TUB, FLNC, ACE, EXOC7, CCR5, TCIRG1, THRB, CXXC5, CD69,
ENTPD8, SCARA3, PER1, SST, HSD11B2, FDFT1, TCHH, PLA2G2A, PFKM, AMPH, MMUT, AAK1, CDSN, PGAM2, PWP1, GPX5, PFN1, CKAP2, SELE, KRT10, GOT1, ALDH18A1, PYCR1, LGALS4, DHPS,
TMED7, GPX4, NAA25, ATP6V0A2, LGALS12, LSM12, POLG, CXCR5, SNN, MSL3, HLA-B, EDF1, NDST1, IRX6, IRX1, ZNF318, POU3F3, EXOC6B, IRX3, LSG1, SDHB, PMM2, LMBRD1, XYLT2, BDKRB2,
SND1, RPLP1, POU3F2, RBMS2, PANX3, PANX2, NMD3, POLDIP3, KIF15, PCTP, BIK, C1QBP, PRDX1, ATXN2, NFYB, KIFC1, EBF1, OAT, PEX1, MCRIP2, LYST, ETFA, CYP20A1, AHCY, PRSS1,
TP53INP1, MPG, PANX1, CTRL, PPP1R15A, ENTPD5, PLEKHG4, SPAG9, SP3, CRYGD, PIN1, CEL, CRYGB, RTN4R, SLC44A2, SLC6A16, SLC6A9, SLC6A13, SLC6A12, LTV1, SLC6A14, SLC6A18, PCBD1, SLC27A5, SLC6A20,
SLC6A17, CELA3B, SLC6A15, SLC6A11, SLC6A5, SLC6A8, KDM5A, PTCH1, RPS9, SULT4A1, USP4, GCH1, SLC6A3, HIP1R, SLC6A19, PERP, SAG, CXCL11, FZR1, COX5A, SLC6A6, TXN2, TNFRSF11A, NAGA, CLINT1,
MSX1, TPX2, PEBP1, INVS, NOS3, CP, VEGFA, ANXA6, CHL1, ISL1, EIF2AK3, CDK7, RHEB, KDR, IRF6, SEC13, MGP, KRT86, MAP4, SNRPA, HAND1, COPS5, SLC6A2, PNP, HBA1,
CDC14A, HBA2, MT-ATP8, MNX1, CXCL9, MATK, MGAT5
